# DENDRITIC SPINE

Organism: Homo sapiens
Source: Enrichr library COMPARTMENTS Curated 2025
Set type: proteins located in a subcellular compartment
Resource: https://compartments.jensenlab.org/Search

Genes (97):
ABI2 ABI3 ACTN2 AKAP5 ANKS1B APBA1 APBA2 APBA3 APP ARC ARF4 ARFGEF2 ARHGAP44 ATP2B4 CALB1 CAMK2A CDC42 CDK5R1 CNIH2 CRIPT CTTNBP2 DAGLA DGKI DIP2A DNM3
DOCK10 DRD1 DTNBP1 EPHA4 FCGR2B FMR1 FRMPD4 GABRA1 GABRB2 GABRB3 GABRG2 GIPC1 GPER1 GPHN GPRIN1 GRIA1 GRIA2 GRIA3 GRIA4 GRID2 HIP1R KCNA4 KCND1 KCND2 KCND3
KCNN2 LLGL1 LZTS1 LZTS3 MAPT MPP2 MTMR2 NEDD4 NEURL1 NLGN1 NR1D1 NTRK2 OPHN1 PDLIM4 PPFIA2 PPP3CA PRKAR2B PTCHD1 PTK2 PTK2B PTPRU RAB8A RGS14 RHOA RNASE1
SEZ6 SHANK1 SHANK2 SHANK3 SHISA6 SHISA7 SHISA8 SHISA9 SIPA1L1 SLC1A1 SRGAP2 STRN STX4 SYNDIG1 SYNPO SYT12 TANC2 TENM2 USP50 USP8 ZDHHC12 ZNF804A
